Structure: male reproductive gland or organ
Species: Mus musculus
Database: Alliance of Genome Resources curated wild-type expression
Identifier: EMAPA:36936
Parent terms: part of male reproductive system
Child terms with annotated genes: testis (6597); ductus deferens (967); penis (367); male accessory gland (1256); epididymis (1782)
Aspect: anatomical structure
Further genes annotated only to more specific terms: 6846

Genes expressed here (3):
- Notch2 (notch 2): (TS21, RNA in situ) PMID:18801836
- Lbx2 (ladybird homeobox 2): (TS22, RT-PCR) PMID:18304314
- Pdgfa (platelet derived growth factor, alpha): (TS22, knock-in reporter) PMID:25166724
